Compound: PD005535
Species: Homo sapiens
Database: Probes & Drugs

Targets (23):
- ADCY10 (adenylate cyclase 10): biochemical pActivity 5.52
- ALDOA (aldolase, fructose-bisphosphate A): biochemical pActivity 4.2
- AR (androgen receptor): biochemical pActivity 5.07
- DAB2 (DAB adaptor protein 2): biochemical pActivity 5.9
- DAB2IP (DAB2 interacting protein): cellular pActivity 5.9
- ESR1 (estrogen receptor 1): cellular pActivity 6.04
- ESR2 (estrogen receptor 2): cellular pActivity 6.04
- FBXO3 (F-box protein 3): biochemical pActivity 5.1
- FFP: biochemical pActivity 5.04
- GAA (alpha glucosidase): biochemical pActivity 5.5
- HSF1 (heat shock transcription factor 1): cellular pActivity 5.39
- KDM4E (lysine demethylase 4E): biochemical pActivity 4.5
- KMT2A (lysine methyltransferase 2A): biochemical pActivity 4.95
- LMNA (lamin A/C): biochemical pActivity 4.75
- MAPK1 (mitogen-activated protein kinase 1): biochemical pActivity 5.05
- MAPT (microtubule associated protein tau): biochemical pActivity 4.82
- MEN1 (menin 1): biochemical pActivity 4.95
- PHKA2 (phosphorylase kinase regulatory subunit alpha 2): biochemical pActivity 5.64
- PKM (pyruvate kinase M1/2): biochemical pActivity 6.45
- POLB (DNA polymerase beta): biochemical pActivity 5.65
- RORC (RAR related orphan receptor C): biochemical pActivity 4.9
- TDP1 (tyrosyl-DNA phosphodiesterase 1): biochemical pActivity 6.35
- TGR: biochemical pActivity 5.25
